Curated Gene Ontology annotations of one organism
Evidence codes: IMP mutant phenotype; IPI physical interaction

DNA binding (molecular function, GO:0003677)
- DBP (DNA-binding protein): enables, IMP PMID:12054518

endonuclease activity (molecular function, GO:0004519)
- AN (Alkaline nuclease): enables, IMP PMID:12054518

exonuclease activity (molecular function, GO:0004527)
- AN: enables, IMP PMID:12054518

protein binding (molecular function, GO:0005515)
- DBP: enables, IPI with UniProtKB:Q87066 PMID:12054518
- US8 (Envelope glycoprotein E): enables, IPI with UniProtKB:G3G8W7 PMID:12134026
- US9 (11 kDa protein): enables, IPI with UniProtKB:F1M4A4 PMID:23245325
- AN: enables, IPI with UniProtKB:O92611 PMID:12054518

positive regulation of phosphodiesterase I activity (biological process, GO:1902800)
- DBP: involved in, IMP (has input UniProtKB:Q87066) PMID:12054518

virion assembly (biological process, GO:0019068)
- gM (Envelope glycoprotein M): involved in, IMP (has input UniProtKB:Q8QXN7) PMID:12134026

Organism: Suid alphaherpesvirus 1
